# chr7 27176006 27205655

Organism: Mus musculus
Source: miEAA, miRBase Cluster precursor

microRNAs (2):
- mmu-mir-1191a
- mmu-mir-3101
